Organism: Homo sapiens
Source: Harmonizome
Chemical-gene interactions curated from literature

Phlorhizin: ALB, CHRM2, MYL9, SLC5A1, SLC5A2
Tobramycin: ANPEP, B2M, CTSB, MUC5AC, SMN2
  A amino cyclitol glycoside that is kanamycin B lacking the 3-hydroxy substituent from the 2,6-diaminoglucose ring. (Chemical Entities of Biological Interest Ontology, CHEBI_28864)
lovastatin-niacin combination: CRP, LPA
cinnamyl-3,4-dihydroxycyanocinnamate: ALOX15
histaprodifen: HRH1, NGF
ABT-100: AKT1, CDK2, CDKN1B, HRAS, PIK3R1
J 113397: OPRL1, PNOC
avermectin: GABRB2
  Any of the macrolides obtained as fermentation products from the bacterium Streptomyces avermitilis and consisting of a 16-membered macrocyclic backbone that is fused both benzofuran and spiroketal functions and contains a disaccharide substituent. They have significant anthelmintic and insecticidal properties. (Chemical Entities of Biological Interest Ontology, CHEBI_50344)
SK&F 104078: ADRA2A
FOE 5043: NFE2L2, NR1I2, TSPO
ipriflavone: ESR1, ESR2
diethofencarb: AHR
  A carbamate ester that is the isopropyl ester of (3,4-diethoxyphenyl)carbamic acid. A fungicide with strong activity against Botrytis cinerea and benzimidazole-resistant strains of Botryis spp. (Chemical Entities of Biological Interest Ontology, CHEBI_4520)
4-hydroxytoremifene: ESRRG
purpurin: CYP1A1, CYP1A2, POR
  A trihydroxyanthraquinone derived from anthracene by substitution with oxo groups at C-9 and C-10 and with hydroxy groups at C-1, C-2 and C-4. (Chemical Entities of Biological Interest Ontology, CHEBI_8645)
Ambroxol: MPO, SFTPA1
fingolimod: ABCA1, ADM, APOA1, KCNH2, NPC1
secretoneurin: IL2, IL5
azosemide: SLC12A2
  A sulfonamide that is benzenesulfonamide which is substituted at positions 2, 4, and 5 by chlorine, (2-thienylmethyl)amino and 1H-tetrazol-5-yl groups, respectively. It is a diuretic that has been used in the management of oedema and hypertension. (Chemical Entities of Biological Interest Ontology, CHEBI_31248)
WP 631: CASP3, CASP8, CASP9, PARP1
Procyclidine: SLC22A2
3-phenylpropanol-1: SLC2A1
Sulfites: GSTZ1
  Any sulfurous acid derivative that is a salt or an ester of sulfurous acid. (Chemical Entities of Biological Interest Ontology, CHEBI_26823)
nitrosonium tetrafluoroborate: CASP3
Voriconazole: CYP2C19, CYP2C9, CYP3A4, NR1I2, NR1I3
  A triazole-based antifungal agent used for the treatment of esophageal candidiasis, invasive pulmonary aspergillosis, and serious fungal infections caused by Scedosporium apiospermum and Fusarium spp. It is an inhibitor of cytochrome P450 2C9 (CYP2C9) and CYP3A4. (Chemical Entities of Biological Interest Ontology, CHEBI_10023)
demethylchlordimeform: DRD2
MEN 11270: BDKRB2, KNG1
N-nitrosopiperidine: CYP2A6, CYP2E1
  A nitrosamine that is piperidine in which the hydrogen attached to the nitrogen is replaced by a nitroso group. One of the many carcinogens detected in cigarette smoke, it is found in meat, cheese and spices that have been treated with the preservative sodium nitrite. (Chemical Entities of Biological Interest Ontology, CHEBI_76324)
Leptophos: AR, ESR1, ESR2, NR1I2
  An organic thiophosphate that has formula C13H10BrCl2O3PS. (Chemical Entities of Biological Interest Ontology, CHEBI_82137)
Trimedoxime: ACHE, BCHE
S 18523: TACR1

Collection: CTD Gene-Chemical Interactions
